Organism: Homo sapiens
Source: Enrichr library GeneSigDB
Set type: gene signatures transcribed from tables of published papers
Resource: https://pubmed.ncbi.nlm.nih.gov/22110038/

Genes (19):
SFRP2, NPNT, PTGS2, TGTP2, IIGP1, CXCL5, NID2, FGF7, I830012O16RIK, CD1D1, CXCL10, VCAM1, CXCL1, PTX3, EGR1, COL6A3, LAMB1-1, FMOD, IFIT1

Set: 17965942-GeneList
Study: PMID:17965942
